microRNA set: Mdk
Species: Mus musculus
Database: miEAA, miRTarBase mature

microRNAs (4):
mmu-miR-124-3p, mmu-miR-24-3p, mmu-miR-7b-5p, mmu-miR-9-5p
